# ventricular cardiac muscle tissue development (GO:0003229)

Organism: Danio rerio
Source: FishEnrichr library GO Biological Process GeneRIF
Set type: genes linked to the term through PubMed papers that mention both

Genes (12):
- dusp6 (dual specificity phosphatase 6)
- erbb2 (erb-b2 receptor tyrosine kinase 2)
- isl1a (ISL LIM homeobox 1a)
- kdm6ba (lysine demethylase 6Ba)
- kdm6bb (lysine demethylase 6B b)
- nkx2-5 (NK2 homeobox 5)
- nkx2.7 (NK2 transcription factor related 7)
- notch1a (notch receptor 1a)
- nrg1 (neuregulin 1)
- serpine1 (serpin peptidase inhibitor, clade E (nexin, plasminogen activator inhibitor type 1), member 1)
- smarca4a (SWI/SNF related BAF chromatin remodeling complex subunit ATPase 4a)
- tbx5a (T-box transcription factor 5a)
